# hypomyelinating leukodystrophy 3

Organism: Homo sapiens
Source: Alliance of Genome Resources disease annotations
Evidence codes: IAGP association of genotype and phenotype

A hypomyelinating leukodystrophy characterized by autosomal recessive inheritance of early infantile onset of global developmental delay, lack of development, lack of speech acquisition, and peripheral spasticity associated with decreased myelination in the central nervous system that has material basis in homozygous mutation in the AIMP1 gene on chromosome 4q24.

Associated genes (1):
- AIMP1 (aminoacyl tRNA synthetase complex interacting multifunctional protein 1): implicated, IAGP

Identifier: DOID:0060790
Synonyms: HLD3; leukodystrophy, hypomyelinating, 3; Pelizaeus-Merzbacher-like disease, autosomal recessive, 2; Pelizaeus-Merzbacher-like disease due to AIMP1 mutation; perinatal sudanophilic leukodystrophy
Parent terms: is a autosomal recessive disease; is a hypomyelinating leukodystrophy
